# Cadmium Induces DNA Synthesis and Proliferation in Macrophages

Organism: Rattus norvegicus
Source: SMPDB, Enrichment Map gene sets
Note: members projected from human orthologs

Genes (15):
Cacna1c, Cacna1d, Cacna1f, Hras, Itpr1, Map2k1, Mapk1, Mapk3, Nfkb1, Nfkbia, Plcb1, Prkca, Prkcb, Raf1, Rela

Identifier: SMP0063805
